microRNA set: regulation protein catabolic process at postsynapse (GO:0140252)
Species: Mus musculus
Database: miEAA, GO Annotations indirect mature

microRNAs (25):
mmu-miR-20a-5p, mmu-miR-34a-5p, mmu-miR-665-3p, mmu-miR-706, mmu-miR-24-3p, mmu-miR-7b-5p, mmu-miR-17-5p, mmu-miR-3084-3p, mmu-miR-298-5p, mmu-miR-804, mmu-miR-5107-5p, mmu-miR-1195, mmu-miR-149-5p, mmu-miR-709, mmu-miR-449c-5p, mmu-miR-15a-5p, mmu-miR-34b-5p, mmu-miR-324-3p, mmu-miR-449b, mmu-miR-3089-5p, mmu-miR-449a-5p, mmu-miR-34c-5p, mmu-miR-541-5p, mmu-miR-5135, mmu-miR-9-5p
